# GFI1 (growth factor independent 1 transcriptional repressor)

Organism: Homo sapiens
Source: TransmiR v3, ChIP-seq

Level 1: binding at a predicted promoter (95):
- hsa-mir-12128
- hsa-mir-12136
- hsa-mir-1228
- hsa-mir-1229
- hsa-mir-1249
- hsa-mir-126
- hsa-mir-1289-1
- hsa-mir-1302-10
- hsa-mir-1302-3
- hsa-mir-1302-5
- hsa-mir-1305
- hsa-mir-151a
- hsa-mir-1537
- hsa-mir-1914
- hsa-mir-1976
- hsa-mir-198
- hsa-mir-211
- hsa-mir-2467
- hsa-mir-26a-2
- hsa-mir-3115
- hsa-mir-3150b
- hsa-mir-3155a
- hsa-mir-3157
- hsa-mir-3160-1
- hsa-mir-3173
- hsa-mir-3193
- hsa-mir-3202-2
- hsa-mir-340
- hsa-mir-3605
- hsa-mir-3678
- hsa-mir-3679
- hsa-mir-3680-2
- hsa-mir-3908
- hsa-mir-3915
- hsa-mir-3940
- hsa-mir-4257
- hsa-mir-4440
- hsa-mir-4441
- hsa-mir-4443
- hsa-mir-4451
- hsa-mir-4457
- hsa-mir-4469
- hsa-mir-4470
- hsa-mir-4514
- hsa-mir-4518
- hsa-mir-4632
- hsa-mir-4644
- hsa-mir-4648
- hsa-mir-4688
- hsa-mir-4696
- hsa-mir-4726
- hsa-mir-4728
- hsa-mir-4734
- hsa-mir-4785
- hsa-mir-4793
- hsa-mir-483
- hsa-mir-5088
- hsa-mir-5093
- hsa-mir-5186
- hsa-mir-5187
- hsa-mir-5188
- hsa-mir-5194
- hsa-mir-548f-5
- hsa-mir-548v
- hsa-mir-550a-1
- hsa-mir-5579
- hsa-mir-5687
- hsa-mir-5787
- hsa-mir-597
- hsa-mir-6080
- hsa-mir-646
- hsa-mir-647
- hsa-mir-6505
- hsa-mir-6718
- hsa-mir-6728
- hsa-mir-6730
- hsa-mir-6762
- hsa-mir-6772
- hsa-mir-6775
- hsa-mir-6801
- hsa-mir-6822
- hsa-mir-6835
- hsa-mir-6859-2
- hsa-mir-6875
- hsa-mir-7-3
- hsa-mir-708
- hsa-mir-7161
- hsa-mir-760
- hsa-mir-7846
- hsa-mir-7848
- hsa-mir-8057
- hsa-mir-8083
- hsa-mir-885
- hsa-mir-943
- hsa-mir-9986

Level 2: binding at a promoter supported by high-throughput data (36):
- hsa-mir-6512
- hsa-mir-5094
- hsa-mir-4485
- hsa-mir-6859-3
- hsa-mir-3680-1
- hsa-mir-6804
- hsa-mir-3133
- hsa-mir-7843
- hsa-mir-3134
- hsa-mir-877
- hsa-mir-5009
- hsa-mir-558
- hsa-mir-616
- hsa-mir-6734
- hsa-mir-1825
- hsa-mir-5001
- hsa-mir-1292
- hsa-mir-4506
- hsa-mir-4438
- hsa-mir-4782
- hsa-mir-1303
- hsa-mir-2909
- hsa-mir-6803
- hsa-mir-3128
- hsa-mir-4747
- hsa-mir-3941
- hsa-mir-6866
- hsa-mir-6802
- hsa-mir-4651
- hsa-mir-1278
- hsa-mir-5000
- hsa-mir-1276
- hsa-mir-4727
- hsa-mir-591
- hsa-mir-4503
- hsa-mir-762
